Relations of Homo sapiens ODAPH in MSigDB transcription factor motif sets, through Pathway Commons

ODAPH has its expression controlled by ETS2; HAND1; HSF1; JUN; POU2F1; RUNX1; STAT5A; STAT6.